ZNF141 (zinc finger protein 141)
Homo sapiens, ChEA3 tissue library, colon

Content: genes co-expressed with the factor in samples of this tissue

Co-expressed genes (300):
ZNF736, ZNF254, ZNF808, ZNF701, ATAD2B, ZNF91, BAZ2B, FGD4, ZNF417, PHC3, HMBOX1, GANC, ZNF814, NOTCH2NLA, DOP1A, INO80D, ZNF790, ANKRD44, ZNF28, ZNF345, ZNF292, ZNF649, NAALADL2, AK9, MCTP2,
REV3L, SCAPER, ZC3H6, DCAF10, ZNF717, FMN1, ZNF605, NCOR1, TET2, CHD9, ANK3, DIAPH2, DPP8, ZNF875, GPATCH2, RASEF, STX17, NDUFS1, SAR1B, ANKAR, UEVLD, PRELID2, XRN1, MBD5, PLEKHM3,
CDKL1, TBCK, VPS13C, ZNF586, ZNF525, EPC1, ZNF396, RASGEF1B, ALG11, ZNF573, DNAI4, AKAP13, KDM4C, NDUFV3, PPARGC1A, ZNF250, RP11-252A24.2, ZNF595, ARHGEF38, USF3, GPATCH2L, USP53, TTC39B, RP11-255H23.2, CNOT4,
TRIM38, ZNF611, WDR7, GK5, NSUN3, MON2, FBXO38, ZNF841, HOOK3, RNPC3, SNAPC3, HYKK, CYB5R4, RABGAP1L, NGLY1, SDCCAG8, ZNF654, SLC35A3, ZMYM6, SLC30A4, STX7, ZNF43, PCBD2, KMT2C, IFNK,
CDKAL1, LRIG2, LINS1, ZNF737, PUS10, ALDH6A1, EVI5, SLC44A3-AS1, ZNF321P, PRR14L, IL23R, SLC38A6, POLR1HASP, CHN2, PRORP, ZNF718, ZNF785, PEX13, TNRC6B, MTERF1, DMXL1, SHPRH, ELF2, PTPN4, DENND1B,
RRN3P3, SETDB2, TAMM41, MDM4, UTS2B, NCOA2, DTWD2, AKAP9, EXPH5, ZNF681, ZNF44, RICTOR, CREBRF, CNOT2, TBC1D5, TAOK3, NR3C2, PIGL, GOLGB1, SECISBP2L, FAM135A, DIP2C-AS1, ANKRD12, CFLAR, POU2F1,
BTBD7, ZNF780B, AP5S1, BLTP1, SULT1B1, ANKS4B, CTD-2245F17.3, USP6NL, ATP9B, SPG11, ARL17B, SUGT1, POLR2J3, ARID4B, ZNF529, ZBED5, FOXP1, DNAH7, CENPC, DENND4C, PGGT1B, MLYCD, CCDC144BP, FRYL, CRYZL1,
RP11-1023L17.1, MYO9A, TIMM23B, NCR3LG1, ATP7A, RP3-449O17.1, CARMIL1, ZNF571, PLCE1, CPEB3, DPY19L2P2, ZNF813, CCDC141, ZFP30, HDAC9, IGF1, TOGARAM1, ZNF549, PPIP5K2, SACK1B, MPV17L, UBR3, ZNF577, ZNF675, ABHD18,
SNX13, CRACR2A, ALG14, ZNF791, ZNF765, NHLRC2, ZNF160, ZNF407, KIF16B, SLC25A51, YAF2, ZNF460, ST7L, ZSWIM1, LNPEP, ZNF350, LYST, SRFBP1, CYP20A1, ASXL3, HIVEP1, SMG1P4, HERC2P4, ZNF462, SPRYD4,
PIGR, ZNF470, ZNF708, CTTNBP2NL, SFT2D2, PLA2R1, TPM3P9, SCAND2P, GPRIN3, DUSP18, RP11-504P24.3, STPG1, AFF1, ZNF724, PPP2R3A, BIRC6, GPR82, ATF7IP, ARID1B, FRG1HP, SYTL2, LRCH3, REL, HERC4, ZSCAN12,
CCDC90B, SGK3, INPP5B, GCOM1, FAM177A1, USP8, ACTR3C, FSIP2, PBRM1, NFIA, MAML3, NHSL1, COBLL1, ZNF891, ZNF845, PLD1, MMAA, RP11-849H4.2, ZNF506, PPP4R3B, TMEM106A, MMACHC, QTMAN, ZNF507, SMAD2,
NXPE1, NFIB, CNTN4, SBF2, TTLL5, FBXL20, SLC60A2, RP5-1041C10.3, REPS2, ZNF264, KMT2E, AC009237.8, ZFP3, MAP3K13, PEAK1, ZNF619, ZNF585A, SYNRG, TTC14, POLK, PKN2, VPS13D, STAU2, PIAS1, SMG1
